PC(22:2(13Z,16Z)/22:5(7Z,10Z,13Z,16Z,19Z))
Homo sapiens, Harmonizome dataset HMDB Metabolites of Enzymes

Link: http://www.hmdb.ca/metabolites/HMDB08615
Set type: metabolite
Association: protein-metabolite associations by manual literature curation
Measurement: association by literature curation

Genes (77):
LYPLA2 PLSCR3 PITPNM2 LCAT PLB1 PEMT CHKA PLD1 PLA2G10 ATP8B3 LRAT PLA2G2C PLD6 PLA2G1B PLA2G15 PEBP4 PITPNB CEPT1 PLA2G12A ATP8B2 PTDSS1 PLA2G2F ATP11A PLTP PLA2G2D
PLA2G5 PCTP ATP11B ATP8A2 PLA2G6 SGMS2 PNPLA6 ATP8B4 PITPNM3 LPCAT2 CLC PLA2G4E CHPT1 APOA5 ABCB4 PITPNA PEBP1 LPCAT3 ARFGAP1 MOGAT2 SCGB1A1 SGMS1 ATP8B1 PLA2G2A ATP8A1
PLA2G4B PLSCR2 PLD4 PLCD3 PLA2G2E PCYT1B PLA2G4F ATP10B LYPLA1 PLA2G4D ATP10D ATP10A PLD2 PLD3 LPCAT1 PITPNM1 PLA2G3 PLSCR5 PLA2G4C BDH1 ATP9A PLA2G4A PLSCR4 PLA2G12B PCYT1A
PLSCR1 ATP11C
